Organism: Xenopus tropicalis
Source: Gene Ontology annotations
Aspect: cellular component
Evidence codes: IEA electronic annotation

Genes annotated directly (1):
- rassf10 (Ras association (RalGDS/AF-6) domain family (N-terminal) member 10): located in, IEA

Further genes annotated to more specific terms (16):
aftph, ap1b1, ap1g1, ap1g2, ap1m1, ap1m2, ap1s1, ap1s2, ap1s3, ap2b1, clta, cltb, cltc, cltcl1, slc18a3, synrg

GO term: trans-Golgi network transport vesicle membrane
The lipid bilayer surrounding a vesicle transporting substances between the trans-Golgi network and other parts of the cell.
Identifier: GO:0012510
Synonyms: TGN transport vesicle membrane; trans-Golgi network constitutive secretory pathway transport vesicle membrane
Parent terms: is a transport vesicle membrane; is a Golgi-associated vesicle membrane; is a clathrin-coated vesicle membrane; part of trans-Golgi network transport vesicle
Child terms with annotated genes: clathrin coat of trans-Golgi network vesicle (16)
